Relations of Homo sapiens NDUFA1 in MSigDB transcription factor motif sets, through Pathway Commons

NDUFA1 has its expression controlled by HAND1; MECOM.